Organism: Homo sapiens
Source: Harmonizome dataset DISEASES Curated Gene-Disease Association Evidence Scores 2025
Set type: disease
Association: gene-disease associations by integrating evidence from manual literature curation
Measurement: association by literature curation

Genes (27):
- GLI3 (GLI family zinc finger 3)
- PPP3CA (protein phosphatase 3 catalytic subunit alpha)
- FGFR3 (fibroblast growth factor receptor 3)
- FGFR1 (fibroblast growth factor receptor 1)
- FREM1 (FRAS1 related extracellular matrix 1)
- IL11RA (interleukin 11 receptor subunit alpha)
- CD96 (CD96 molecule)
- MSX2 (msh homeobox 2)
- ZIC1 (Zic family zinc finger 1)
- RECQL4 (RecQ like helicase 4)
- POR (cytochrome p450 oxidoreductase)
- ALX4 (ALX homeobox 4)
- FGFR2 (fibroblast growth factor receptor 2)
- TGFBR1 (transforming growth factor beta receptor 1)
- TGFBR2 (transforming growth factor beta receptor 2)
- ASXL1 (ASXL transcriptional regulator 1)
- ERF (ETS2 repressor factor)
- CYP26B1 (cytochrome P450 family 26 subfamily B member 1)
- SKI (SKI proto-oncogene)
- SMAD6 (SMAD family member 6)
- MEGF8 (multiple EGF like domains 8)
- TCF12 (transcription factor 12)
- TWIST1 (twist family bHLH transcription factor 1)
- P4HB (prolyl 4-hydroxylase subunit beta)
- SEC24D (SEC24 homolog D, COPII component)
- RAB23 (RAB23, member RAS oncogene family)
- EFNB1 (ephrin B1)

Gene set: Synostosis
A dysostosis that results_in abnormal fusing of adjacent bones. (Human Disease Ontology, DOID_11971)
